Organism: Homo sapiens
Source: Rat Genome Database disease ontology annotations
Evidence codes: EXP inferred from experiment; IAGP association of genotype and phenotype; IEP expression pattern; ISS sequence or structural similarity

Genes annotated directly (5):
- DYSF (dysferlin): EXP from CTD PMID:15535137; IAGP from ClinVar; IAGP from OMIM; 55 more
- FBN2 (fibrillin 2): IAGP from ClinVar PMID:16199547; IAGP from ClinVar PMID:25326637
- LMNA (lamin A/C): IAGP from ClinVar PMID:18585512
- TTN (titin): IAGP from ClinVar PMID:25741868
- VDR (vitamin D receptor): IEP PMID:27558075

Disease: autosomal recessive limb-girdle muscular dystrophy type 2B
An autosomal recessive limb-girdle muscular dystrophy that has material basis in homozygous or compound heterozygous mutation in the gene encoding the skeletal muscle protein dysferlin (DYSF) on chromosome 2p13.
Identifier: DOID:0110276
Synonyms: LGMD2B; LGMD3; limb-girdle muscular dystrophy due to dysferlin deficiency; LIMB-GIRDLE MUSCULAR DYSTROPHY, TYPE 2B; Muscular dystrophy, limb-girdle, type 3
Parent terms: is a autosomal recessive limb-girdle muscular dystrophy
